# EXALAMIDE

Organism: Homo sapiens
Source: Probes & Drugs

Targets (13):
- ADRA2A (adrenoceptor alpha 2A): cellular pActivity 4.89
- AR (androgen receptor): biochemical pActivity 4.92
- CHRM2 (cholinergic receptor muscarinic 2): cellular pActivity 4.92
- CYP3A4 (cytochrome P450 family 3 subfamily A member 4): biochemical pActivity 4.6
- HDAC6 (histone deacetylase 6): biochemical pActivity 5.85
- HTR2B (5-hydroxytryptamine receptor 2B): biochemical pActivity 6.57; cellular pActivity 5.96
- KMT2A (lysine methyltransferase 2A): biochemical pActivity 4.65
- LMNA (lamin A/C): biochemical pActivity 8.6
- MAPT (microtubule associated protein tau): biochemical pActivity 4.4
- MEN1 (menin 1): biochemical pActivity 4.65
- NR1I2 (nuclear receptor subfamily 1 group I member 2): biochemical pActivity 4.75
- OPRK1 (opioid receptor kappa 1): biochemical pActivity 5.03
- SLC6A3 (solute carrier family 6 member 3): biochemical pActivity 4.85
